# MAFK (MAF bZIP transcription factor K)

Organism: Homo sapiens
Source: DoRothEA
Confidence scale: A (highest, curated) to E (lowest, predicted from motifs or co-expression)

Confidence C, positive mode of regulation (50):
- ERGIC1 (endoplasmic reticulum-golgi intermediate compartment 1)
- SIK3 (SIK family kinase 3)
- CLIP4 (CAP-Gly domain containing linker protein family member 4)
- SIPA1L2 (signal induced proliferation associated 1 like 2)
- CPNE4 (copine 4)
- TIAM2 (TIAM Rac1 associated GEF 2)
- CDK14 (cyclin dependent kinase 14)
- SCN8A (sodium voltage-gated channel alpha subunit 8)
- FOXK1 (forkhead box K1)
- TNS3 (tensin 3)
- DAAM1 (dishevelled associated activator of morphogenesis 1)
- EIF4G3 (eukaryotic translation initiation factor 4 gamma 3)
- FLNB (filamin B)
- PPP2R2B (protein phosphatase 2 regulatory subunit Bbeta)
- RABGAP1L (RAB GTPase activating protein 1 like)
- SLC8A1 (solute carrier family 8 member A1)
- ABLIM3 (actin binding LIM protein family member 3)
- DCLK2 (doublecortin like kinase 2)
- GNA12 (G protein subunit alpha 12)
- PDE4D (phosphodiesterase 4D)
- RGS3 (regulator of G protein signaling 3)
- DAB2IP (DAB2 interacting protein)
- MYCBP2 (MYC binding protein 2)
- TBC1D14 (TBC1 domain family member 14)
- CACNA1D (calcium voltage-gated channel subunit alpha1 D)
- CTIF (cap binding complex dependent translation initiation factor)
- DLG2 (discs large MAGUK scaffold protein 2)
- CCDC150 (coiled-coil domain containing 150)
- DST (dystonin)
- CEP112 (centrosomal protein 112)
- FMN1 (formin 1)
- CREB5 (cAMP responsive element binding protein 5)
- LRP1B (LDL receptor related protein 1B)
- RAPGEF1 (Rap guanine nucleotide exchange factor 1)
- PHLDB2 (pleckstrin homology like domain family B member 2)
- ZBTB20 (zinc finger and BTB domain containing 20)
- SEC14L1 (SEC14 like lipid binding 1)
- IGF1R (insulin like growth factor 1 receptor)
- NQO1 (NAD(P)H quinone dehydrogenase 1)
- SMAD3 (SMAD family member 3)
- BACH2 (BACH transcriptional regulator 2)
- EGLN3 (egl-9 family hypoxia inducible factor 3)
- MTCL1 (microtubule crosslinking factor 1)
- SYNE1 (spectrin repeat containing nuclear envelope protein 1)
- DPP10 (dipeptidyl peptidase like 10)
- SAMD4A (sterile alpha motif domain containing 4A)
- CHD2 (chromodomain helicase DNA binding protein 2)
- ARHGEF3 (Rho guanine nucleotide exchange factor 3)
- ADGRL2 (adhesion G protein-coupled receptor L2)
- TJP2 (tight junction protein 2)
